microRNA set: RPS6
Species: Homo sapiens
Database: miEAA, NPInter precursor

microRNAs (2):
- hsa-mir-1260b
- hsa-mir-99a
